Organism: Candida parapsilosis CDC317
Source: Gene Ontology annotations
Aspect: molecular function
Evidence codes: IEA electronic annotation

Genes annotated directly (2):
- GCD6: enables, IEA
- PRT1: enables, IEA

GO term: translation initiation factor binding
Binding to a translation initiation factor, any polypeptide factor involved in the initiation of ribosome-mediated translation.
Identifier: GO:0031369
Parent terms: is a protein binding
